# response to pH

Organism: Canis lupus familiaris
Source: Gene Ontology annotations
Aspect: biological process
Evidence codes: IEA electronic annotation

Any process that results in a change in state or activity of a cell or an organism (in terms of movement, secretion, enzyme production, gene expression, etc.) as a result of a pH stimulus. pH is a measure of the acidity or basicity of an aqueous solution.

Genes annotated directly (1):
- HVCN1 (hydrogen voltage gated channel 1): involved in, IEA

Further genes annotated to more specific terms (22):
ACER1, CTSS, GJA1, GNAQ, GPLD1, GPR151, GPR4, GPR65, GPR68, INSRR, KCNK18, KCNK3, KCNK4, KCNK9, LGMN, MCOLN1, PKD2L1, SCNN1A, SCNN1B, SCNN1G, SLC9A1, TRPV1

Identifier: GO:0009268
Parent terms: is a response to abiotic stimulus
Child terms with annotated genes: response to alkaline pH (2); response to acidic pH (16); cellular response to pH (19)
